Organism: Homo sapiens
Source: Enrichr library BioPlanet 2019
Set type: genes taking part in a curated pathway
Resource: https://tripod.nih.gov/bioplanet/

Genes (25):
- IGF1R (insulin like growth factor 1 receptor)
- MAPK7 (mitogen-activated protein kinase 7)
- INS (insulin)
- MAPK1 (mitogen-activated protein kinase 1)
- MAPK12 (mitogen-activated protein kinase 12)
- IGF1 (insulin like growth factor 1)
- MAPK6 (mitogen-activated protein kinase 6)
- PPP2R2B (protein phosphatase 2 regulatory subunit Bbeta)
- MAPK4 (mitogen-activated protein kinase 4)
- PIK3CA (phosphatidylinositol-4,5-bisphosphate 3-kinase catalytic subunit alpha)
- INSR (insulin receptor)
- ARRB1 (arrestin beta 1)
- PPP2CA (protein phosphatase 2 catalytic subunit alpha)
- MAPK13 (mitogen-activated protein kinase 13)
- MAPK15 (mitogen-activated protein kinase 15)
- AKT2 (AKT serine/threonine kinase 2)
- AKT3 (AKT serine/threonine kinase 3)
- SRC (SRC proto-oncogene, non-receptor tyrosine kinase)
- AKT1 (AKT serine/threonine kinase 1)
- MAPK3 (mitogen-activated protein kinase 3)
- MAPK11 (mitogen-activated protein kinase 11)
- MAPK9 (mitogen-activated protein kinase 9)
- MAPK10 (mitogen-activated protein kinase 10)
- MAPK8 (mitogen-activated protein kinase 8)
- MAPK14 (mitogen-activated protein kinase 14)

Set: IGF1 receptor signaling through beta-arrestin
